microRNA set: AC012314.8
Species: Homo sapiens
Database: miEAA, NPInter mature

microRNAs (15):
- hsa-miR-106a-3p
- hsa-miR-106b-3p
- hsa-miR-20b-3p
- hsa-miR-216a-3p
- hsa-miR-296-3p
- hsa-miR-3681-3p
- hsa-miR-370-3p
- hsa-miR-4644
- hsa-miR-489-3p
- hsa-miR-519d-3p
- hsa-miR-526b-3p
- hsa-miR-542-3p
- hsa-miR-758-3p
- hsa-miR-9-5p
- hsa-miR-93-3p
